Disease: myostatin-related muscle hypertrophy
Species: Rattus norvegicus
Database: Rat Genome Database disease ontology annotations
Description: A muscle tissue disease characterized by increased muscle bulk and strength that has material basis in homozygous mutation in the MSTN gene on chromosome 2q32.2.
Identifier: DOID:0111072
Synonyms: MSLHP; MSTN-RELATED CONDITION; muscle hypertrophy syndrome
Parent terms: is a muscle tissue disease; is a Hypertrophy
Evidence codes: ISO sequence orthology; ISS sequence or structural similarity

Genes annotated directly (1):
- Mstn (myostatin): ISO from OMIM; ISO from CTD PMID:15215484; ISS from MouseDO
